# positive regulation of stress-activated MAPK cascade (GO:0032874)

Organism: Homo sapiens
Source: miEAA, GO Annotations indirect mature

microRNAs (554):
hsa-let-7a-5p, hsa-let-7b-5p, hsa-let-7c-5p, hsa-let-7d-5p, hsa-let-7e-5p, hsa-let-7f-5p, hsa-let-7g-5p, hsa-let-7i-5p, hsa-miR-1-3p, hsa-miR-103a-2-5p, hsa-miR-10a-5p, hsa-miR-1179, hsa-miR-1183, hsa-miR-1206, hsa-miR-1207-5p, hsa-miR-122-5p, hsa-miR-1224-3p, hsa-miR-1226-5p, hsa-miR-1229-5p, hsa-miR-1233-5p, hsa-miR-1238-3p, hsa-miR-124-3p, hsa-miR-124-5p, hsa-miR-1244, hsa-miR-1245a,
hsa-miR-1246, hsa-miR-1250-3p, hsa-miR-1252-3p, hsa-miR-1255a, hsa-miR-1255b-5p, hsa-miR-125a-3p, hsa-miR-125a-5p, hsa-miR-125b-5p, hsa-miR-1262, hsa-miR-1265, hsa-miR-1271-3p, hsa-miR-1273h-5p, hsa-miR-1275, hsa-miR-1277-5p, hsa-miR-128-3p, hsa-miR-1289, hsa-miR-129-5p, hsa-miR-1290, hsa-miR-1293, hsa-miR-1297, hsa-miR-1303, hsa-miR-1305, hsa-miR-130a-3p, hsa-miR-130b-3p, hsa-miR-130b-5p,
hsa-miR-1324, hsa-miR-135b-5p, hsa-miR-137-3p, hsa-miR-138-1-3p, hsa-miR-138-5p, hsa-miR-141-3p, hsa-miR-142-3p, hsa-miR-142-5p, hsa-miR-144-3p, hsa-miR-144-5p, hsa-miR-145-5p, hsa-miR-1468-3p, hsa-miR-148a-3p, hsa-miR-149-3p, hsa-miR-149-5p, hsa-miR-153-5p, hsa-miR-155-5p, hsa-miR-15a-5p, hsa-miR-15b-5p, hsa-miR-16-5p, hsa-miR-181a-2-3p, hsa-miR-181b-5p, hsa-miR-185-5p, hsa-miR-186-5p, hsa-miR-187-5p,
hsa-miR-18a-3p, hsa-miR-18a-5p, hsa-miR-18b-5p, hsa-miR-190a-3p, hsa-miR-1914-5p, hsa-miR-192-5p, hsa-miR-193a-3p, hsa-miR-193b-3p, hsa-miR-193b-5p, hsa-miR-195-5p, hsa-miR-197-3p, hsa-miR-197-5p, hsa-miR-199a-5p, hsa-miR-19a-3p, hsa-miR-19b-3p, hsa-miR-200a-3p, hsa-miR-200c-3p, hsa-miR-202-3p, hsa-miR-202-5p, hsa-miR-203a-3p, hsa-miR-2053, hsa-miR-21-5p, hsa-miR-214-5p, hsa-miR-215-5p, hsa-miR-216a-3p,
hsa-miR-216b-5p, hsa-miR-218-5p, hsa-miR-221-3p, hsa-miR-221-5p, hsa-miR-222-3p, hsa-miR-223-5p, hsa-miR-2355-5p, hsa-miR-2392, hsa-miR-23a-5p, hsa-miR-23b-5p, hsa-miR-24-3p, hsa-miR-2467-5p, hsa-miR-25-3p, hsa-miR-26a-5p, hsa-miR-26b-3p, hsa-miR-26b-5p, hsa-miR-27a-3p, hsa-miR-27b-3p, hsa-miR-27b-5p, hsa-miR-28-5p, hsa-miR-296-5p, hsa-miR-297, hsa-miR-298, hsa-miR-299-3p, hsa-miR-29b-3p,
hsa-miR-300, hsa-miR-301a-3p, hsa-miR-301b-3p, hsa-miR-302a-3p, hsa-miR-302b-3p, hsa-miR-302c-3p, hsa-miR-302c-5p, hsa-miR-302d-3p, hsa-miR-302e, hsa-miR-3064-3p, hsa-miR-30a-5p, hsa-miR-30b-3p, hsa-miR-30b-5p, hsa-miR-30c-5p, hsa-miR-30d-5p, hsa-miR-30e-5p, hsa-miR-31-3p, hsa-miR-31-5p, hsa-miR-3121-3p, hsa-miR-3125, hsa-miR-3126-5p, hsa-miR-3127-3p, hsa-miR-3132, hsa-miR-3133, hsa-miR-3139,
hsa-miR-3145-3p, hsa-miR-3155a, hsa-miR-3155b, hsa-miR-3162-3p, hsa-miR-3165, hsa-miR-3167, hsa-miR-3175, hsa-miR-3177-5p, hsa-miR-3182, hsa-miR-3190-3p, hsa-miR-3190-5p, hsa-miR-32-5p, hsa-miR-3202, hsa-miR-320a-3p, hsa-miR-320b, hsa-miR-320c, hsa-miR-329-3p, hsa-miR-331-3p, hsa-miR-335-3p, hsa-miR-335-5p, hsa-miR-338-3p, hsa-miR-33a-3p, hsa-miR-340-3p, hsa-miR-345-3p, hsa-miR-34a-5p,
hsa-miR-34b-3p, hsa-miR-34c-5p, hsa-miR-3605-5p, hsa-miR-3606-3p, hsa-miR-3614-5p, hsa-miR-362-3p, hsa-miR-363-3p, hsa-miR-363-5p, hsa-miR-3646, hsa-miR-3658, hsa-miR-3661, hsa-miR-3663-5p, hsa-miR-3664-3p, hsa-miR-3666, hsa-miR-3667-3p, hsa-miR-367-3p, hsa-miR-3671, hsa-miR-3672, hsa-miR-3677-5p, hsa-miR-3679-3p, hsa-miR-3681-3p, hsa-miR-3682-3p, hsa-miR-3689a-3p, hsa-miR-3689b-3p, hsa-miR-3689c,
hsa-miR-3690, hsa-miR-372-3p, hsa-miR-373-3p, hsa-miR-374b-3p, hsa-miR-374c-5p, hsa-miR-375-3p, hsa-miR-378a-3p, hsa-miR-378a-5p, hsa-miR-378b, hsa-miR-378c, hsa-miR-378d, hsa-miR-378e, hsa-miR-378f, hsa-miR-378h, hsa-miR-378i, hsa-miR-381-3p, hsa-miR-382-5p, hsa-miR-383-3p, hsa-miR-3908, hsa-miR-3916, hsa-miR-3926, hsa-miR-3929, hsa-miR-3934-5p, hsa-miR-3941, hsa-miR-411-5p,
hsa-miR-422a, hsa-miR-424-5p, hsa-miR-425-5p, hsa-miR-4252, hsa-miR-4282, hsa-miR-4284, hsa-miR-4286, hsa-miR-4295, hsa-miR-4305, hsa-miR-4306, hsa-miR-4310, hsa-miR-4319, hsa-miR-4320, hsa-miR-4325, hsa-miR-4330, hsa-miR-4428, hsa-miR-4433a-3p, hsa-miR-4435, hsa-miR-4446-5p, hsa-miR-4454, hsa-miR-4458, hsa-miR-4463, hsa-miR-4465, hsa-miR-4466, hsa-miR-4475,
hsa-miR-4476, hsa-miR-4477b, hsa-miR-4478, hsa-miR-4482-3p, hsa-miR-4483, hsa-miR-4490, hsa-miR-4494, hsa-miR-4495, hsa-miR-449a, hsa-miR-449b-5p, hsa-miR-4500, hsa-miR-4510, hsa-miR-4511, hsa-miR-4524a-5p, hsa-miR-4524b-5p, hsa-miR-4525, hsa-miR-4530, hsa-miR-4533, hsa-miR-454-3p, hsa-miR-4633-3p, hsa-miR-4643, hsa-miR-4644, hsa-miR-4648, hsa-miR-4649-3p, hsa-miR-4652-3p,
hsa-miR-4654, hsa-miR-466, hsa-miR-4661-3p, hsa-miR-4662a-5p, hsa-miR-4665-5p, hsa-miR-4672, hsa-miR-4681, hsa-miR-4684-5p, hsa-miR-4691-5p, hsa-miR-4695-5p, hsa-miR-4696, hsa-miR-4698, hsa-miR-4700-3p, hsa-miR-4701-3p, hsa-miR-4701-5p, hsa-miR-4715-3p, hsa-miR-4722-5p, hsa-miR-4723-5p, hsa-miR-4728-3p, hsa-miR-4728-5p, hsa-miR-4731-5p, hsa-miR-4732-3p, hsa-miR-4735-3p, hsa-miR-4736, hsa-miR-4743-3p,
hsa-miR-4746-3p, hsa-miR-4753-3p, hsa-miR-4753-5p, hsa-miR-4762-5p, hsa-miR-4763-3p, hsa-miR-4763-5p, hsa-miR-4768-3p, hsa-miR-4769-3p, hsa-miR-4769-5p, hsa-miR-4776-3p, hsa-miR-4777-5p, hsa-miR-4789-3p, hsa-miR-4789-5p, hsa-miR-4793-5p, hsa-miR-4795-5p, hsa-miR-483-5p, hsa-miR-484, hsa-miR-485-5p, hsa-miR-488-3p, hsa-miR-490-5p, hsa-miR-495-3p, hsa-miR-495-5p, hsa-miR-497-5p, hsa-miR-498-5p, hsa-miR-5001-3p,
hsa-miR-5007-3p, hsa-miR-5009-5p, hsa-miR-501-5p, hsa-miR-5010-5p, hsa-miR-5011-5p, hsa-miR-503-5p, hsa-miR-5089-5p, hsa-miR-510-3p, hsa-miR-510-5p, hsa-miR-511-3p, hsa-miR-512-3p, hsa-miR-513a-3p, hsa-miR-513c-3p, hsa-miR-518d-5p, hsa-miR-518e-5p, hsa-miR-518f-5p, hsa-miR-5196-3p, hsa-miR-5197-3p, hsa-miR-5197-5p, hsa-miR-519a-3p, hsa-miR-519a-5p, hsa-miR-519b-3p, hsa-miR-519b-5p, hsa-miR-519c-3p, hsa-miR-519c-5p,
hsa-miR-520a-3p, hsa-miR-520a-5p, hsa-miR-520b-3p, hsa-miR-520c-3p, hsa-miR-520c-5p, hsa-miR-520d-3p, hsa-miR-520e-3p, hsa-miR-522-5p, hsa-miR-523-5p, hsa-miR-525-5p, hsa-miR-526a-5p, hsa-miR-541-5p, hsa-miR-544b, hsa-miR-545-5p, hsa-miR-548ac, hsa-miR-548ae-3p, hsa-miR-548ah-3p, hsa-miR-548aj-3p, hsa-miR-548aj-5p, hsa-miR-548am-3p, hsa-miR-548ao-5p, hsa-miR-548aq-3p, hsa-miR-548at-5p, hsa-miR-548au-3p, hsa-miR-548aw,
hsa-miR-548ax, hsa-miR-548bb-3p, hsa-miR-548d-3p, hsa-miR-548f-5p, hsa-miR-548g-5p, hsa-miR-548h-3p, hsa-miR-548j-3p, hsa-miR-548n, hsa-miR-548q, hsa-miR-548s, hsa-miR-548v, hsa-miR-548x-3p, hsa-miR-548x-5p, hsa-miR-548z, hsa-miR-549a-3p, hsa-miR-550a-3-5p, hsa-miR-550a-5p, hsa-miR-552-3p, hsa-miR-5585-3p, hsa-miR-5586-5p, hsa-miR-5587-5p, hsa-miR-5589-5p, hsa-miR-561-3p, hsa-miR-567, hsa-miR-5680,
hsa-miR-5681a, hsa-miR-5683, hsa-miR-5688, hsa-miR-5692b, hsa-miR-5692c, hsa-miR-5697, hsa-miR-5698, hsa-miR-574-5p, hsa-miR-576-3p, hsa-miR-578, hsa-miR-580-5p, hsa-miR-586, hsa-miR-588, hsa-miR-603, hsa-miR-607, hsa-miR-6127, hsa-miR-6129, hsa-miR-6130, hsa-miR-6131, hsa-miR-6133, hsa-miR-619-3p, hsa-miR-619-5p, hsa-miR-625-5p, hsa-miR-627-3p, hsa-miR-628-5p,
hsa-miR-631, hsa-miR-637, hsa-miR-640, hsa-miR-646, hsa-miR-6500-3p, hsa-miR-6500-5p, hsa-miR-6504-3p, hsa-miR-6506-5p, hsa-miR-6513-3p, hsa-miR-6514-3p, hsa-miR-655-3p, hsa-miR-655-5p, hsa-miR-665, hsa-miR-670-3p, hsa-miR-670-5p, hsa-miR-6724-5p, hsa-miR-6730-5p, hsa-miR-6731-5p, hsa-miR-6734-3p, hsa-miR-6734-5p, hsa-miR-6736-5p, hsa-miR-6740-3p, hsa-miR-6741-5p, hsa-miR-6745, hsa-miR-6747-3p,
hsa-miR-6749-3p, hsa-miR-675-5p, hsa-miR-6756-3p, hsa-miR-6756-5p, hsa-miR-6758-5p, hsa-miR-6759-3p, hsa-miR-676-5p, hsa-miR-6766-5p, hsa-miR-6768-3p, hsa-miR-6768-5p, hsa-miR-6769a-5p, hsa-miR-6769b-5p, hsa-miR-6771-3p, hsa-miR-6773-5p, hsa-miR-6778-3p, hsa-miR-6778-5p, hsa-miR-6779-5p, hsa-miR-6780a-3p, hsa-miR-6780a-5p, hsa-miR-6785-5p, hsa-miR-6787-3p, hsa-miR-6790-3p, hsa-miR-6792-3p, hsa-miR-6799-5p, hsa-miR-6801-5p,
hsa-miR-6807-5p, hsa-miR-6808-5p, hsa-miR-6809-5p, hsa-miR-6811-3p, hsa-miR-6821-3p, hsa-miR-6826-3p, hsa-miR-6827-3p, hsa-miR-6832-3p, hsa-miR-6832-5p, hsa-miR-6834-3p, hsa-miR-6834-5p, hsa-miR-6837-3p, hsa-miR-6838-5p, hsa-miR-6843-3p, hsa-miR-6847-3p, hsa-miR-6848-3p, hsa-miR-6849-3p, hsa-miR-6853-3p, hsa-miR-6856-3p, hsa-miR-6856-5p, hsa-miR-6859-5p, hsa-miR-6864-3p, hsa-miR-6867-5p, hsa-miR-6868-3p, hsa-miR-6868-5p,
hsa-miR-6870-5p, hsa-miR-6875-5p, hsa-miR-6876-5p, hsa-miR-6880-5p, hsa-miR-6883-5p, hsa-miR-6884-3p, hsa-miR-6884-5p, hsa-miR-6892-3p, hsa-miR-6892-5p, hsa-miR-6893-5p, hsa-miR-6894-3p, hsa-miR-6894-5p, hsa-miR-708-5p, hsa-miR-7106-3p, hsa-miR-7106-5p, hsa-miR-7111-5p, hsa-miR-7150, hsa-miR-7151-3p, hsa-miR-7151-5p, hsa-miR-7157-5p, hsa-miR-7158-5p, hsa-miR-7159-3p, hsa-miR-7160-5p, hsa-miR-7162-3p, hsa-miR-764,
hsa-miR-766-3p, hsa-miR-769-5p, hsa-miR-7703, hsa-miR-7705, hsa-miR-7844-5p, hsa-miR-7856-5p, hsa-miR-7977, hsa-miR-8055, hsa-miR-8058, hsa-miR-8063, hsa-miR-8064, hsa-miR-8065, hsa-miR-8071, hsa-miR-8073, hsa-miR-8079, hsa-miR-8085, hsa-miR-8485, hsa-miR-876-5p, hsa-miR-877-5p, hsa-miR-891a-3p, hsa-miR-892c-5p, hsa-miR-9-5p, hsa-miR-922, hsa-miR-92a-3p, hsa-miR-92b-3p,
hsa-miR-940, hsa-miR-942-3p, hsa-miR-96-5p, hsa-miR-98-5p
